# lymphocyte proliferation

Organism: Homo sapiens
Source: Harmonizome dataset GO Biological Process Annotations 2023
Set type: biological process
Association: gene-biological process associations from curated gene annotations
Measurement: association by literature curation

The expansion of a lymphocyte population by cell division. (Gene Ontology, GO_0046651)

Genes (39):
TNFRSF4 IFNK IL10 FLT3 HELLS PPP3CB IFNA5 IFNA8 PTPRC IFNA1 HSPD1 MSN EMP2 ELF4 IFNA2 IFNA14 CD40 IFNA21 BCL2 IFNA17 TNFSF14 IFNB1 PIK3CG IFNW1 CR2
IFNA6 MS4A1 MEF2C IFNA16 CD79A CD70 RASGRP1 IFNE IFNA7 IFNA4 CD40LG IFNA10 LMBR1L CTPS1

Link: http://amigo.geneontology.org/amigo/term/GO_0046651
